GO term: deacetylase activity
Species: Rattus norvegicus
Database: Gene Ontology annotations
Description: Catalysis of the hydrolysis of an acetyl group from a substrate molecule.
Identifier: GO:0019213
Parent terms: is a deacylase activity
Child terms with annotated genes: N-acetylglucosaminylphosphatidylinositol deacetylase activity (1); N-acetylglucosamine-6-phosphate deacetylase activity (1); protein lysine deacetylase activity (23); methylumbelliferyl-acetate deacetylase activity (2); acetylputrescine deacetylase activity (1); acetylspermidine deacetylase activity (1); N-acetylglucosamine deacetylase activity (4); O-acetyl-ADP-ribose deacetylase activity (3); heparan sulfate N-deacetylase activity (3)
Aspect: molecular function
Evidence codes: IBA biological aspect of ancestor; IDA direct assay; IEA electronic annotation; ISO sequence orthology; ISS sequence or structural similarity

Genes annotated directly (12):
- Hdac3 (histone deacetylase 3): enables, IDA PMID:23868068; IEA
- Hdac2 (histone deacetylase 2): enables, IDA PMID:23868068; IEA
- Hdac1 (histone deacetylase 1): enables, IDA PMID:23868068; IEA
- Hdac6 (histone deacetylase 6): enables, IDA PMID:23868068; IEA
- Sirt1 (sirtuin 1): enables, ISO
- Hdac1l (histone deacetylase 1-like): enables, IEA
- Hdac8 (histone deacetylase 8): enables, IDA PMID:23868068
- Ydjc (YdjC chitooligosaccharide deacetylase homolog): enables, IBA
- Aadac (arylacetamide deacetylase): enables, ISS; ISO
- Macrod1 (mono-ADP ribosylhydrolase 1): enables, ISO
- Macrod2 (mono-ADP ribosylhydrolase 2): enables, IEA; ISO
- Hdac10 (histone deacetylase 10): enables, ISS; IBA; ISO

Genes annotated directly: enables, IBA; IEA; ISO (4):
Ndst2 Ndst4 Ndst1 Ndst3

Further genes annotated to more specific terms (21):
- Pigl (phosphatidylinositol glycan anchor biosynthesis, class L)
- Ces1d (carboxylesterase 1D)
- Hdac11 (histone deacetylase 11)
- Oard1 (O-acyl-ADP-ribose deacylase 1)
- Sirt7 (sirtuin 7)
- Amdhd2 (amidohydrolase domain containing 2)
- Ces2h (carboxylesterase 2H)
- Sirt2 (sirtuin 2)
- Sirt5 (sirtuin 5)
- Suds3 (SIN3A corepressor complex component SDS3)
- Sirt6 (sirtuin 6)
- Mier2 (MIER family member 2)
- Atxn3 (ataxin 3)
- Mier1 (MIER1 transcriptional regulator)
- Adprs (ADP-ribosylserine hydrolase)
- Hdac4 (histone deacetylase 4)
- Hdac5 (histone deacetylase 5)
- Hdac7 (histone deacetylase 7)
- Hdac9 (histone deacetylase 9)
- Sirt3 (sirtuin 3)
- Mta2 (metastasis associated 1 family, member 2)
